Organism: Homo sapiens
Source: Harmonizome dataset TargetScan Predicted Conserved microRNA Targets
Set type: microRNA
Association: target gene-microRNA associations predicted using conserved miRNA seed sequences
Measurement: association by computational motif search

Genes (111):
MTRNR2L8, MTRNR2L1, MTRNR2L10, FRMPD4, TNIK, EBF3, OLA1, AKAP11, MED1, NOSTRIN, CUL4A, GDF11, SEMA4A, RHBDL3, TRMT2B, GGA3, MGAT4A, EIF4ENIF1, DNAJC15, PCDH11Y, RGS4, KLHDC10, THBS3, CAMK2G, DCAF12,
CDK14, BTG1, TMEM121B, NALF2, MBD6, PRPF40A, ZBTB44, RBBP6, C20orf96, TRAF3, KCNH8, GATAD2B, GRAP, DLGAP4, B3GAT1, SYP, SRSF6, GCLC, HSD17B8, OSBPL7, SHISA9, ATCAY, SMYD5, BEND3, DUSP7,
TCF7L1, PIP4K2A, CAMK2A, PRTG, PPP1R18, TASOR, PNP, EGFLAM, RAD23B, NCOR1, FOXO3, FOXP4, ATXN7L1, KCNH1, MYO1D, KLF1, MLLT6, DUSP16, KLF12, MYO6, ZNF609, DCLK1, GID4, PPP1R1B, FAM53C,
DELE1, NLGN2, SLC38A1, SHISA6, IGLON5, NKD1, MRGPRF, SPTLC2, ANGPTL2, ZNF579, ZNF282, IL21R, STX1B, ANTXR1, CARM1, ARK2C, KMT2D, LHFPL4, AFG2A, CELF3, SYNGAP1, MINK1, RAB35, LRCH4, MTUS2,
TADA2B, ANKRD52, INO80D, ATOH8, ZNF362, SSR1, TMEM178B, RUBCN, RUNX1, NACC2, CCDC6

Gene list: hsa-miR-1182
microRNA 1182. microRNAs (miRNAs) are short (20-24 nt) non-coding RNAs that are involved in post-transcriptional regulation of gene expression in multicellular organisms by affecting both the stability and translation of mRNAs. miRNAs are transcribed by RNA polymerase II as part of capped and polyadenylated primary transcripts (pri-miRNAs) that can be either protein-coding or non-coding. The primary transcript is cleaved by the Drosha ribonuclease III enzyme to produce an approximately 70-nt stem-loop precursor miRNA (pre-miRNA), which is further cleaved by the cytoplasmic Dicer ribonuclease to generate the mature miRNA and antisense miRNA star (miRNA*) products. The mature miRNA is incorporated into a RNA-induced silencing complex (RISC), which recognizes target mRNAs through imperfect base pairing with the miRNA and most commonly results in translational inhibition or destabilization of the target mRNA. The RefSeq represents the predicted microRNA stem-loop. [provided by RefSeq, Sep 2009] (NCBI Entrez Gene Database, 100302132)
Link: http://www.targetscan.org/cgi-bin/targetscan/vert_70/targetscan.cgi?mirg=hsa-miR-1182
